GO term: response to growth factor
Species: Mus musculus
Database: Gene Ontology annotations
Description: Any process that results in a change in state or activity of a cell or an organism (in terms of movement, secretion, enzyme production, gene expression, etc.) as a result of a growth factor stimulus.
Identifier: GO:0070848
Synonyms: response to growth factor stimulus
Parent terms: is a response to endogenous stimulus
Child terms with annotated genes: response to hepatocyte growth factor (21); response to platelet-derived growth factor (39); response to epidermal growth factor (55); cellular response to growth factor stimulus (523); response to transforming growth factor beta (172); response to BMP (111); response to fibroblast growth factor (83); response to nerve growth factor (56); response to glial cell derived neurotrophic factor (4)
Aspect: biological process
Further genes annotated only to more specific terms: 541
Evidence codes: IEA electronic annotation; IMP mutant phenotype; ISO sequence orthology; ISS sequence or structural similarity

Genes annotated directly (7):
- Ext1 (exostosin glycosyltransferase 1): acts upstream of or within, IMP PMID:25202142
- Tbc1d7 (TBC1 domain family, member 7): involved in, IEA; ISO
- Epha2 (Eph receptor A2): involved in, ISS; IEA; ISO
- Skil (SKI-like proto-oncogene): involved in, ISO
- Sox2 (SRY (sex determining region Y)-box 2): involved in, ISO; IEA
- Akt1 (Akt serine/threonine kinase 1): involved in, IEA; ISO
- Gata6 (GATA binding protein 6): involved in, IEA; ISO

Genes annotated directly: involved in, IEA (7):
- Itgb6 (integrin beta 6)
- Itgb8 (integrin beta 8)
- P2ry1 (purinergic receptor P2Y, G-protein coupled 1)
- Fasl (Fas ligand)
- Meis2 (Meis homeobox 2)
- Lum (lumican)
- Dusp6 (dual specificity phosphatase 6)
